cystathionine gamma-synthase activity
Escherichia coli K-12, Gene Ontology annotations

Catalysis of the reaction: L-cysteine + O-succinyl-L-homoserine = H+ + L,L-cystathionine + succinate.

Identifier: GO:0003962
Synonyms: CTT gamma synthase activity; cystathionine g-synthase activity; cystathionine gamma synthase activity; O-succinyl-L-homoserine (thiol)-lyase activity; O-succinyl-L-homoserine succinate-lyase activity
Parent terms: is a transferase activity, transferring alkyl or aryl (other than methyl) groups
Aspect: molecular function
Evidence codes: IBA biological aspect of ancestor; IDA direct assay; IEA electronic annotation

Genes annotated directly (1):
- metB (O-succinylhomoserine(thiol)-lyase/O-succinylhomoserine lyase): enables, IDA PMID:2405903; IEA; IBA
